Organism: Mus musculus
Source: MSigDB 2026.2.Mm, Mammalian Phenotype Ontology

Members (18):
Aldh1a2, Bmp5, Bmp7, Bmper, Chrd, Dlx5, Dlx6, Eya1, Fbln1, Fgfrl1, Foxc1, Hoxa3, Pax9, Pkd1, Rai1, Rara, Satb2, Tbx1

Gene list: MP_ABNORMAL_THYROID_CARTILAGE_MORPHOLOGY
any structural anomaly of the largest of the laryngeal cartilages
Exact source: MP:0002260
